# normal shmoo morphology

Organism: Schizosaccharomyces pombe
Source: PomBase single-locus phenotype annotations

A physical cellular phenotype in which the size, shape, or structure of the mating projection is normal (i.e. indistinguishable from wild type).

Genes whose perturbation gives this phenotype (2):
- cdc42 (Rho family GTPase Cdc42): cdc42+ (wild_type, Overexpression, microscopy) PMID:41855172
- mor2 (morphogenesis protein Mor2): mor2-786 (nucleotide_mutation, Not assayed or wild type, microscopy) PMID:12234926

Identifier: FYPO:0006193
Synonyms: normal conjugation tube morphology; normal mating projection morphology
Parent terms: is a normal subcellular component
